Gene list: crmp1
Species: Homo sapiens
Database: Harmonizome dataset GeneRIF Biological Term Annotations
Description: collapsin response mediator protein 1. This gene encodes a member of a family of cytosolic phosphoproteins expressed exclusively in the nervous system. The encoded protein is thought to be a part of the semaphorin signal transduction pathway implicated in semaphorin-induced growth cone collapse during neural development. Alternative splicing results in multiple transcript variants. [provided by RefSeq, Jul 2008] (NCBI Entrez Gene Database, 1400)
Set type: biological term
Association: gene-biological term associations from literature-supported statements describing functions of genes
Measurement: association by literature curation

Genes (13):
NFKB1, EGFR, DPYSL2, GSK3A, GSK3B, EVC, ROCK2, DPYSL3, CEBPA, SP1, FYN, PTGS2, CRMP1
